Organism: Drosophila melanogaster
Source: FlyBase phenotype annotations (phenotypic class, or the anatomical structure affected)

Genes whose perturbation gives this phenotype (24):
- abd-A (abdominal A): abd-A<MX1> PMID:12397110; abd-A<m4> PMID:12223408
- Acer (Angiotensin-converting enzyme-related): Acer<k07704> PMID:12075344
- bib (big brain): bib<S1538> PMID:29869981
- Dr (Drop): Dr<lacZ-Δ89> PMID:11861486
- edl (ETS-domain lacking): edl<k06602> PMID:29869981
- Egfr (Epidermal growth factor receptor): Egfr<S2561> PMID:29869981; Egfr<f2> PMID:29869981; Egfr<S0167> PMID:29869981; 2 more
- fra (frazzled): fra<3> PMID:27618756
- Galphao (G protein alpha subunit o): Gαo<unspecified> (embryonic stage) PMID:26994946
- htl (heartless): htl<YY262> PMID:29869981; htl<unspecified> PMID:15075295
- mam (mastermind): mam<S4648> PMID:29869981; mam<S0669> PMID:29869981
- mid (midline): mid<S0021> PMID:29869981; mid<S2961> PMID:29869981
- Mmp1 (Matrix metalloproteinase 1): Mmp1<Q112stop> PMID:28192468
- Mmp2 (Matrix metalloproteinase 2): Mmp2<W307stop> PMID:28192468
- numb (numb): numb<S3992> PMID:29869981; numb<S4439> PMID:29869981; numb<S1342> PMID:29869981
- pnr (pannier): pnr<VX6> PMID:15975941
- pnt (pointed): pnt<Δ88> PMID:29869981
- pyr (pyramus): pyr<c02915a> PMID:19158183
- robo1 (roundabout 1): robo1<1> PMID:27618756
- robo2 (roundabout 2): robo2<lea-2> PMID:16516189; robo2<S4-18> PMID:16516189
- S (Star): S<S4550> PMID:29869981; S<B0453> PMID:29869981
- sli (slit): sli<2> PMID:16516189; sli<2> PMID:16360689; sli<2> PMID:27618756
- spi (spitz): spi<1> PMID:29869981; spi<S3384> PMID:29869981
- tin (tinman): tin<EC40> PMID:15975941
- unc-5 (unc-5): unc-5<8> PMID:27618756

Phenotype: heart primordium
The region of the dorsal vessel primordium that gives rise to the embryonic/larval heart.
Identifier: FBbt:00005684
Parent terms: is a developing embryonic structure; is a circulatory system primordium; part of dorsal vessel primordium
